Regulator (lncRNA or gene): TNRC6C-AS1 (transmembrane channel like 6)
Species: Homo sapiens
Database: LncTarD

Negatively regulated targets (1):
- STK4 (serine/threonine kinase 4): Thyroid cancer, DNA methylation, cell proliferation(+);tumorigenesis(+); PMID 30938030
